Organism: Mus musculus
Source: ChIP-Atlas target genes
Method: ChIP-seq peaks within 1 kb of the transcription start site, averaged over public experiments; at most 1,000 genes are listed

Genes ranked by mean peak score (1000):
Pot1a Vkorc1 Sspn Asmt Oasl1 Tbc1d17 Akt1s1 Hbp1 Gpr19 Zfp874b Frg1 Txnip Npc1 Paip2b Ect2 Pbxip1 Zfp874a Slc25a45 Cnnm3 Ythdc1 Cited2 Pdk4 Rab40b Zfp949 Ubb
Rmnd5a Mical3 Pik3ip1 Hibadh Bahcc1 Sidt2 Vwa5a Nsmce4a 9330159F19Rik Tef Max Ccnd3 Zbtb5 Smpd3 Asb16 Abhd4 Rps29 Crebl2 Trib1 Tcp11l2 Pcmtd2 Dhx8 Tfap4 Iscu Pi4k2a
Rps6ka5 Myo10 Zfp113 Cic Klf9 Btg1 Myh14 Scamp5 Gpn3 Fam216a Wdr18 Fyco1 Dad1 Ube2b Zc3h13 Iba57 Emp1 Art5 Btbd8 Klhl40 Kiz Cenpa Serinc1 Gpr146 Pnpla7
Mrpl41 Kif20a Brd8 Otud1 Nop14 Grk4 Serpinb9 Adipor2 Nr4a3 Trim23 Trappc13 Shld3 Prcc Hexim2 Tpp2 Hdac10 Plcd4 Tsc1 Sbno2 Ifi204 Ypel3 Selenop Rab5b Ddx5 Cep95
Tmem218 Pim1 Sike1 Sqstm1 Riok3 Nfe2l1 Zfp91 Lpxn Polr3b Ing3 Xpa Cstpp1 Ppwd1 Cenpk Etv5 Phlpp1 Lrp1 Slc12a6 Stk11 Slc25a18 Khsrp Scrn3 Fbxl3 Cirsr Rpl41
Rasgrp3 Ccni 2010109A12Rik Dhx40 Pgpep1l Supt4a Spice1 Appl2 Eda2r Dennd2a Klf15 Cpap Bcas3 Clcn3 Slc7a11 Dusp4 H4f16 Ctdsp2 Cr1l Zfp36l2 Lin52 Aldh6a1 Ddx24 Wipi1 Ubl7
Slc39a10 Dram2 Cept1 Dynlrb2 Bbs2 Tmem140 Col5a2 Lrrc51 Lingo1 Ric8a Bet1l Plpp7 Ddb1 Rorc Ubald1 Ifrd2 Gabpb1 Ehbp1 H2-T24 Lgals12 Art3 Cfap20 Ankrd40 Trim63 Jmy
Tube1 Fam229b Slc9a9 Fdxr Tsc22d4 Eef2k Stag2 Tmem161a Mrps31 Smndc1 Prpf18 Ptbp2 Syn2 Pip4p1 Kmt2c Jmjd1c Rbm39 Ablim1 Junb Zfp41 Insr Pdk2 Pank1 Cdc25c Wdr46
Pfdn6 Abhd17a Yipf4 Rcc1l Rpf1 Gfod1 Stk11ip Cnrip1 Uqcc6 Rplp0 Ip6k1 Ppp1r15a Plekha4 Dcaf11 Pik3ca Slc25a28 Sugct Mplkip Mylk3 Fam53c Nudt15 Mrpl17 Pdlim3 Tfdp2 Rbfox2
Lgmn Cdadc1 Clasp2 Becn1 Tmem203 Ndor1 Ska2 Prr11 Vps26b Ncapd3 Brk1 Ralbp1 Wasf2 Mrpl34 Knl1 Ercc3 Zbtb10 Tprg1l Pnrc1 Nap1l4 Tmem256 Nlgn2 Timm21 Fbxo15 Cbll1
Top2a Atosb Tlk2 Zer1 Polg2 Sh3gl1 Ube2f Pcgf5 Mdm2 Il6st Cenpu Arnt Bcl2l11 Zfyve1 Crbn Ttll10 Leo1 Rtn2 Sgcg Rita1 Fra10ac1 Ddx54 Tmem127 Poldip3 Ciao1
Cdc14a Anks3 Dnaaf8 Ciao3 Tecrl Filip1 Glra1 Aebp2 Rhbdl2 Zfp433 Zfp146 Gm32687 Gins2 Calm2 Ankrd13c Gzf1 Gm6712 Atosa Mustn1 Erln Ttc32 Marchf2 Msl2 Rpp14 Htd2
Dtna Fdxacb1 Cfap68 Maz Cnot10 Ahcyl1 Tmem71 Rnf122 Nfatc2 Klhdc2 Mpdu1 Klf7 Nherf2 Chst12 Atg14 Foxo4 Ccdc28a Rae1 Swap70 Polr2a Tmem259 R3hdm1 Pvalb Mbd6 Etaa1
Eif2ak3 Bbc3 Atf2 Rora Dusp6 Hnmt Mapk3 Tspan4 Wipi2 Trib2 Sfxn3 Otud7b Arhgef2 Zfp101 Sec14l1 Osbpl2 Ampd3 Dhx37 H2-Ab1 Dph6 Ubn2 Ambra1 Zfp691 Tom1l2 Drc3
Gm33989 Ccdc30 Calm3 Hjurp A730008H23Rik Tbc1d23 Nme1 Atp6v0d2 Aig1 Skic3 Arsk Fut10 Tnpo1 Cstf2t Cacfd1 Zfp595 Ptch1 Lrrc14b G3bp1 Ttc33 Tfb2m Hip1 Cnst Mcm7 Ap4m1
Wdr45 Akr1b10 Dpysl3 Retreg2 Cnppd1 Trim55 Slc25a11 Rnf167 Pnpla8 Agbl5 Bmf Map9 Gm9949 Adrb2 Tor1aip2 Tor1aip1 Plekhm3 Oga Dhx35 Tnrc18 Csnk1d Txnl4b Neil1 Mtmr14 Dhx38
Tmx4 Gm973 Tcf4 Ptcd1 Cpsf4 Apool Abca1 Cyp2j9 Ccz1 Dnajb4 Bbs9 Nek7 Macrod1 Ramac Vps35l Tmem242 Fmr1 Drc8 Med23 Aox1 Nr1d2 Sox12 Mea1 Klhdc3 Hexim1
Clasp1 Copb1 Wbp2 Mapk1 Pxk Cimip6 Rcan1 Zfp945 Erlec1 Asb3 Zfp688 Dmxl1 Slc17a5 Nfyc Mtmr6 Tox4 Rab2b Mafa AW146154 Foxp2 Kat8 Prps1 Calcoco1 Pip5k1a Cwf19l2
Scp2 Jtb Rps14 Rpl31 Rpl3 Kif21a Kcnip3 Cavin4 Rtl8b Peli1 Cep120 Naaa Mettl17 Hspb2 Cryab Pierce2 Ccpg1 Btbd17 Zranb3 Zfp369 St6gal1 Kdm6a Cetn3 Nufip2 Npas4
Plekhb1 Arrdc2 Rdm1 Il4ra Ylpm1 Rufy3 Aggf1 Ogt H2bc14 Ankrd23 Hnrnpul1 Ap2m1 Rsrp1 Nudt13 Mark2 Eola1 Snx1 Sass6 Rabac1 Myc Kifc1 Ciao2a Urod Hectd3 Eml6
H2az2 Zfp457 Unc45b Tnni1 Snrpc Sulf1 Nudt8 Ankrd11 Slc39a13 Rad21 Gtpbp3 Rnf26 Hnrnpa2b1 Cbx3 Xk Hspb9 Smad5 Slitrk5 Ramp1 Pou2f1 Mob2 Ky Rnasel Coq8a Tmem243
T2 Pan3 Rnf130 Lsmem1 Pum1 Parn Arhgap12 Ifnar1 Zfp119a Tbc1d10b Phb1 Mylpf Mical1 Entpd6 Tagap1 Cep128 Ndufs2 Ms4a10 Ing1 Ifit2 Ppp3ca Hsd17b13 Serp1 Npm2 N4bp2l2
Mier1 Micos13 Eif2a Chchd5 Ggps1 Gale Arid4b Pdzph1 Auh Vps37c Kcnab2 Fam8a1 Myh1 Ints10 Bach1 Mtmr7 Hmgb1 Rhof Emx2 Eif3e Arhgap18 Tubb2b Bricd5 Actr1a Spag9
Qtrt2 Mrpl21 Ighmbp2 Ccdc191 Elp5 Ctdnep1 Nedd8 Gmpr2 Vwa3b Nudc Tmf1 Scn2a Phf8 Mief1 Zfp959 Sec23a Lysmd4 Ctu1 Calhm5 Ube2i Mylk Dnajc28 Zfp282 Tafa5 Ovol3
Gprin1 Adpgk Hdac9 Eapp Ago3 Slc43a2 Coa7 Zscan22 Mtpap Phf12 Rpl7l1 Cpsf4l Arhgap39 Rpl27 Abtb1 Luc7l2 Letm2 Meis1 Derl1 Zc2hc1c Spry2 Smim7 Rcc1 Ppm1a Hif1an
Ccar1 Zfp120 Nt5c3b Mtmr1 Mospd1 Klhl10 Btg1b Aplf Sox5 Ifnar2 Pink1 Zfpl1 Cdca5 Mat2b Kcnab1 D630039A03Rik Cdsn Smim30 Slc25a1 Lrp8 Gm527 E4f1 Dhx33 Atp2c1 Armh4
Acta2 Zcchc7 Fbxo46 Abca8a Sri Foxo1 Klhl24 Hspa4l Atf6 Actr6 Uhrf2 Tbck Gab1 Aimp1 Cimip2c Scfd2 Ctdp1 Vcp Smarcal1 Rtbdn Mindy4 Gbp6 Fmn1 Ezh1 Ccdc117
Acbd5 Mcm3 Fcgrt Ifitm6 Cntrl Zfp119b Vbp1 D2hgdh Aknad1 Zfp229 Tusc2 Tax1bp1 Ncapg2 Cdk2ap2 Bet1 Wdr77 Ppp1r10 Eri1 Atp5pb Prkacb G2e3 Cacng3 Ndrg3 Maml3 Lrrc61
Vps36 Mthfs Get4 Elac2 Tbx2 Slc25a51 Oacyl Mknk1 Dmac2 6430548M08Rik Ubxn7 Rbsn Med27 Ccdc107 Zmym1 Zfp955b Wdr62 Ttc9c Hnrnpul2 Grb2 Dap Slc2a6 P2rx6 Lrrc74b Exosc2
Tmbim6 Rnf145 Rab43 Mtfr2 Ifi211 Castor2 Tomt Lamtor1 Septin4 Pitpnc1 Mxi1 Slc29a1 Pxmp4 Mxd4 Gucy2g Cnot3 Trmt112 Tmem9 Prdx5 Mthfsl Abhd8 Tmem97 Tgfb2 Mypn Mterf2
Lgals8 Cmbl Bmal1 Tsc2 Nthl1 Tmem208 Tmem126a Srsf7 Nbr1 Fbxl9 Lmod3 Brca1 Traf5 Thumpd2 Rsf1 P2rx5 Oxr1 H3c6 Cdc45 Bcar3 Aamdc Tor3a Slc19a3 Lysmd2 Ccdc126
Rtl8a Rnase10 Ranbp3l Prickle1 Pibf1 Dis3 Ube2s Riok1 Jup Cage1 Zfp97 Serinc3 Ppp6r3 Schip1 Prmt5 Fmc1 Cep43 Btg2 Zfp759 Zfp738 Rnase13 Cfap91 Stoml2 Gnb1l Evi5
Deptor Birc2 Wdr19 Sparc Lasp1 Klhl18 Kif9 Snph Lpin1 Samtor Zfp932 Wdtc1 Sap18b Sap18 Rpusd1 Ppm1d Pef1 Pdss1 Kdm2a Gigyf2 Fbxw8 Dhx16 Chtf18 Atxn7l1 Trim47
Tmod2 Pts Psat1 Prune1 Mindy1 Gtf3c6 Cd300a Vamp1 Ulbp1 Tbx3 Runx1 Rab1a Phkg2 Nek5 Gtpbp1 Bnip3l Apc Stag1 Scd1 Gpr88 Fuom Eya1 Trpm4 Skp1 Per3
Ints13 Hrc Fgfr1op2 Ddx41 Ttc34 Nudt19 Nav3 Lyrm4 Fars2 Zfp869 Tpcn1 Tnrc6b Tmem120b Rtca Osbpl9 Myo1e Gm13290 Gm13289 Gm13285 Zbtb40 Spty2d1 Gnai3 Bcl7b Pacsin2 Dusp26
Ddx56 Chrna1 Bcl2l10 Adamts17 Zhx1 Nrxn3 Nadk2 Man1b1 Galm Dusp23 Vwc2l Ube4a Rdh14 Nfat5 Eid2b Disp1 Smc3 Ninj2 Tomm34 Ndst1 Adgrb2 Mbd1 Dusp10 Dclre1c C030006K11Rik
Armc1 1700056E22Rik Zfp90 Sec63 Rnf139 Itfg2 Bambi Tti2 Gprc5c Brd3 Tns2 Smarca2 Rnf220 Riok2 Osr2 Nckap5 Ipo13 Golph3l Esrra Dazap2 Ccp110 Aktip Rmc1 Rfx1 Ptgds
Phyhd1 Omg Msh3 Mars2 Dhfr BC005537 Polr1f Pate1 Gm14137 Dcdc2c Cacng2 Arhgef6 2010315B03Rik Ibtk Rsph14 Phf21b Maff Tnfsf13 Hspb1 Cdc20b Txlnb Tekt4 Slc71a2 Fcho2 Acoxl
Top1mt Mob1a Gbp3 Chfr Bzw1 Tmem69 Rras Ncbp3 Lmod2 Klhl15 Hmgn2 Rab40c Cep97 Cbx2 Usp22 Tbcel Scpep1 Mx2 Lzts2 Xpo7 Tmcc2 Syne1 Sorbs1 Prr5l Pcf11
Mrpl1 Mmachc Mbip Epc2 Clpx Ccdc163 Arhgap1 Usp31 Mlc1 Rbl2 Fth1 Fsd2 Dpep2 Cplane2 Chrnd Ca11 Apbb1 Ank2 Zswim4 Slc38a12 Ociad1 Nat9 Ltbp1 Wbp4 Ttc9

Factor: Foxo3 (forkhead box O3)
